Gene set: agpat1
Organism: Homo sapiens
Source: Harmonizome dataset GeneRIF Biological Term Annotations
Set type: biological term
Association: gene-biological term associations from literature-supported statements describing functions of genes
Measurement: association by literature curation
1-acylglycerol-3-phosphate O-acyltransferase 1. This gene encodes an enzyme that converts lysophosphatidic acid (LPA) into phosphatidic acid (PA). LPA and PA are two phospholipids involved in signal transduction and in lipid biosynthesis in cells. This enzyme localizes to the endoplasmic reticulum. This gene is located in the class III region of the human major histocompatibility complex. Alternative splicing results in two transcript variants encoding the same protein. [provided by RefSeq, Jul 2008] (NCBI Entrez Gene Database, 10554)

Genes (2):
- AGPAT1 (1-acylglycerol-3-phosphate O-acyltransferase 1)
- AGPAT2 (1-acylglycerol-3-phosphate O-acyltransferase 2)
